Organism: Homo sapiens
Source: ChEA3 tissue library, osteoblast
Content: genes co-expressed with the factor in samples of this tissue

Co-expressed genes (300):
PI4K2A, ARHGAP22, NRROS, ARHGAP18, HPCAL1, GPR39, CNIH3, CDCP1, THEMIS2, NIBAN2, ALAS1, GLA, CCNO, VAC14, LRRC8E, VEPH1, KIF3C, NRG2, ALDOA, KATNB1, GFPT2, SUPV3L1, ADPRS, G6PC3, UXS1,
OSBP2, PIK3CD, CLCA2, UCK2, PEBP1, TOMM34, GDNF, PTPRE, SLC31A2, NINJ2, TMEM35A, GNPDA1, RHBDD2, KCNJ5-AS1, CDIP1, ETV5, FAM117A, ATP6V0D1, PES1, RFLNA, PSMD2, PHOSPHO1, IDO1, QPCTL, GRPEL1,
TPI1, HLA-A, MTMR8, PPIF, STYK1, HK1, KIAA1191, TOR1A, PKM, PGAM1, CD63, BCAP31, GLOD4, FPR1, EIF3B, TFIP11, STIP1, PDLIM4, ELK1, EIF3D, SLC20A1, SLC43A3, IL12A, CHST13, ENO1,
GLE1, PNP, MILR1, ACSF2, VDAC1, CMTM7, MFSD2A, WBP2, IL6, BATF, CTSS, SLC35B2, DNAI3, CANT1, CALB2, HGS, TEX10, AAMP, ETV1, SORD2P, IER3, NOD2, GAPDH, CHMP1A, ACO2,
TIMM8AP1, TRPM2, ACP7, NUDCD3, TMEM171, OAZ1, CCDC22, HIVEP3, FKBP4, ATP5F1B, TMEM158, OAS2, DDX24, MPI, PNPLA3, C7orf57, LPXN, FUCA2, UBB, USP5, IL1A, CXCL3, DEDD2, MAPKAPK3, DERL3,
RASSF10, FARSA, SERPINB8, IL1B, VDR, EIF4A1, GOSR2, RGS3, SLC28A3, PREX1, UROD, CXCR4, RAB1B, DYRK3, FTCDNL1, ASPNAT, TUBA4A, SDC1, TNFRSF8, POU2F2, STXBP1, PSMD3, NSDHL, GSS, KCTD17,
USP10, PPP2R1A, CRYM, PMPCA, NT5DC1, PPIB, IFT46, ACY1, STX3, IRAK2, BMPER, UPP1, CNDP2, CAPSL, TNFRSF1B, MAP7D2, ZNF622, EPOP, ATP6V1H, CSF1R, NPFFR2, RP11-927P21.9, RIPPLY2, B4GALT6, HRK,
ADRM1, MLPH, LMAN2, KICS2, AK2, MIPEP, NKX2-6, DHX16, LAP3, EHF, HMGA1, STARD8, HADHA, RUVBL2, TREML3P, HCK, XXBAC-BPG181B23.6, POLD2, AC008592.3, CD83, SCARB1, TNIP3, AC009237.8, THOC3, BCKDHA,
UNG, EIF4A1P2, RANGAP1, GSTO1, KYAT1, DLST, SLC45A3, RELT, RAB5C, PHLDA1, COQ9, ARSI, TMCC2, ZCCHC12, TUBGCP2, KDM2B, CXADR, RP11-77K12.7, PNPO, ATP6V1B2, SEMA7A, MRPL37, FTH1P5, RSAD2, CCDC86,
PDE2A, CPEB1, TMEM222, PSME3IP1, SMYD5, DAP3, PDPN, FOSL1, ATP6V1E1, MACROH2A1, TBL3, DUSP3, MRPL17, THOP1, CCND1, TMEM44, FDPS, HERC6, PRDX2, EPHX4, PSTPIP2, IL24, DAXX, FHOD3, MPZ,
PLEK2, DCTN1, GEMIN4, PYCR3, TRPC4AP, NOP14, WIPI2, RP5-961K14.1, NUMB, FPGS, PHF23, BHLHE41, TRMT2B, NPLOC4, SH3BGR, RRP1, CYB5B, JMJD6, PA2G4, KCNS1, EIF4A1P10, MED27, FASTKD4, UCP1, INHBB,
MPP1, MLST8, SLC35F2, HDAC3, IL20, FRMD5, THAP4, RFX8, CXCL10, CSTF1, PRPF6, AP1B1, ELAC2, ILDR2, BUD23, SLC37A4, IP6K1, GBA1, GATB, CCT3, CASP4, PPIA, ADORA2B, ASL, COPZ1

Transcription factor: NKX3-1 (NK3 homeobox 1)
